Organism: Homo sapiens
Source: DGIdb

Targets (4):
- POLH (DNA polymerase eta): DTC
- POLI (DNA polymerase iota): DTC
- KDM4A (lysine demethylase 4A): DTC
- CTDSP1 (CTD small phosphatase 1): DTC

Compound: CEFUROXIME SODIUM
